Regulon: MYB41 binding targets
Species: Arabidopsis thaliana
Database: Plant Cistrome DAP-seq (O'Malley et al. 2016)
Family: MYB
Product: myb domain protein 41
GEO sample: GSM1925447
Assay: DAP-seq on native, methylated leaf genomic DNA
Peaks: 233
Target rule: peak summit from 1,000 bp upstream to 200 bp downstream of the gene start

Genes with a peak near their start (69):
AT2G01010 AT2G44430 ATL5 AT3G46658 SCR AT5G08250 AT5G02580 CBR AT2G29040 ADT4 DHNAT1 MTHFR1 KCS10 AT1G72240 AT1G77660 AT2G48121 AT5G05640 AT1G71780 ALDH2B7 AT1G19450 AT4G07940 AT1G80520 AT1G61670 AT5G55340 WRKY56
LCR29 AT3G02880 AT1G74790 AT5G02540 SEC15A AT1G13195 AT3G18773 MIR866 AT2G41170 IBH1 AT4G24130 AT1G13635 AT2G01600 BIO1 LPR1 EDA4 AT4G01355 AT3G21330 GPX7 AT1G36992 AT4G24975 emb1967 AT5G28090 AT2G47680 ANK1
LysoPL2 AT5G58400 AT2G07687 AT5G60710 AT4G31860 AT1G14430 AT2G01023 AER AT1G75370 AT1G68260 AT3G46650 AT5G23240 AT1G02760 ROP1 AT1G69350 DJ1F TH9 CSA1 AT5G02615
